Organism: Saccharomyces cerevisiae S288C
Source: Alliance of Genome Resources disease annotations
Evidence codes: IEA electronic annotation

Associated genes (2):
- PBS2 (mitogen-activated protein kinase kinase PBS2): implicated via orthology, IEA based on MAP2K1 (Hsa), MAP2K2 (Hsa)
- STE7 (mitogen-activated protein kinase kinase STE7): implicated via orthology, IEA based on MAP2K1 (Hsa), MAP2K2 (Hsa)

Disease: small intestine adenocarcinoma
A small intestine carcinoma that derives from epithelial cells of glandular origin.
Identifier: DOID:4906
Synonyms: small intestinal adenocarcinoma
Parent terms: is a adenocarcinoma; is a small intestine carcinoma
